# CHRNA9 IDG ionchannel ARCHS4 coexpression

Organism: Homo sapiens
Source: Enrichr library ARCHS4 IDG Coexp
Set type: genes whose expression correlates most with the named gene across public RNA-seq samples
Resource: http://amp.pharm.mssm.edu/archs4

Genes (299):
AC090094.1 ACLY ADAM15 ADAM21 AHCTF1 AHCY AHNAK2 ALK ALPI AMBN ANAPC1 ANGPTL4 ANLN ANP32A ARHGAP11A ASPM ASS1 AVPI1 BACE2 BMP2 BP-21264C1.1 BRIX1 BTBD3 CA9 CAMSAP2
CANX CCNB1 CCT2 CCT3 CCT5 CCT6A CD55 CDC25A CDC6 CDYL2 CEBPZ CENPN CEP55 CEP72 CHD4 CHML CHST3 CIP2A CLPTM1L COL7A1 CRTAP CSE1L CTAG2 CTNNA1 CTNNAL1
CTPS1 CUL4A DAG1 DARS2 DAZ4 DDX21 DEPDC1 DHX9 DROSHA DTL DUXAP9 ECEL1 ECT2 EIF1AX EIF3B EIF4B EIF4G1 ENTR1 EPRS1 ERCC6L ETF1 EXO1 EYA4 FAM86GP FANCI
FEN1 FH FOLR1 FOXM1 FREM2 FSTL3 G3BP1 GAGE12C GAGE12D GAGE12E GAGE12H GAL GALNT2 GAPDH GDA GFPT2 GINS2 GLP2R GNB4 GNG12 GNPNAT1 GPATCH4 GRB10 HDGF HEATR1
HMG20B HMMR HNRNPU HOXC10 HPDL HR HSD3BP5 HSPA9 HSPD1 IARS1 IARS2 ICE1 IDE IGF2BP3 INCENP INTS13 IPO5 IPO7 IPO9 IQGAP3 JADE3 KDM1A KIF11 KIF14 KIF20A
KIF20B KIF23 KIF26A KIF4A KIRREL1 KPNB1 KRT40 L1CAM LAMA1 LARS1 LDHB LGR4 LIFR LINC03040 LRFN4 LRPPRC LY6K MAGEA1 MAGEA11 MAGEA6 MCIDAS MCM2 MCM4 MCM7 MELK
MEST MET MOCOS MRPS27 MRPS30 MSH2 MSLNL MTARC1 MTHFD1L MTRR MYBBP1A MYO19 MYO1E NAA50 NACC1 NCAPD2 NCAPG NIFK NLGN4X NOLC1 NONO NPM1 NPR1 NPY4R NPY4R2
NSUN2 NT5DC2 NUCKS1 NUP155 NUP160 NUP188 NUP205 ODC1 OXCT1 PA2G4 PAGE1 PAICS PASD1 PBK PDCD11 PDE2A PDE3A PDE4D PDHA1 PHF8 PHGDH PIP5K1A PIRT PKM PODXL
POLA1 POLR3B POLR3G PPIA PPM1G PRDX1 PRKCI PRKDC PRPH PRSS21 PRSS56 PSAT1 PTGES PTPN11 PUS7 QSER1 RACGAP1 RAN RARS1 RASIP1 RASSF8 RBBP8 RBM12 RCC2 RCN1
RFC4 RFWD3 RHOV ROCK2 ROS1 RP11-486M3.3 RPL12 RPL27 RPL37 RRM1 RRM2B SACS SAPCD2 SCARA3 SERBP1 SF3B3 SGK1 SHMT2 SIK1 SINHCAF SKP2 SLC16A1 SLC30A1 SLC38A1 SLC38A2
SLC4A2 SLC7A5 SLF1 SMAD6 SMC4 SMIM10 SMS SORCS1 SPAG5 SPMAP1 SRSF1 SSRP1 ST8SIA5 SUPT16H SYDE1 TARS1 TCOF1 TEAD1 TFAP2A TFDP1 TGFBI TGIF1 THOP1 TKT TLL1
TM4SF1 TMEM97 TNC TNPO1 TOPBP1 TPR TPX2 TRIP13 TSR1 UCK2 ULBP3 UNC5B URB2 USP44 VDAC1 WDR3 WDR43 WNT8A WWC2 XPOT XRCC6 YBX1 YES1 ZNF367
